# cardiac muscle cell membrane repolarization

Organism: Danio rerio
Source: ZFIN single-gene phenotypes, by affected structure or process
Aspect: biological process

The process in which ions are transported across the plasma membrane of a cardiac muscle cell such that the membrane potential changes in the repolarizing direction, toward the steady state potential. For example, the repolarization during an action potential is from a positive membrane potential towards a negative resting potential.

Genes whose perturbation gives this phenotype (1):
- atp1a1a.1 (ATPase Na+/K+ transporting subunit alpha 1a, tandem duplicate 1): (decreased rate) atp1a1a.1<tx218/tx218> ZDB-PUB-180512-10

Further genes annotated to more specific terms (2):
kcnh6a, tmem161b

Identifier: GO:0099622
Parent terms: is a membrane repolarization
Child terms with annotated genes: membrane repolarization during cardiac muscle cell action potential (1); ventricular cardiac muscle cell membrane repolarization (2)
